lethal congenital contracture syndrome 4
Xenopus tropicalis, Alliance of Genome Resources disease annotations

A lethal congenital contracture syndrome that has material basis in homozygous mutation in the MYBPC1 gene on chromosome 12q23.

Identifier: DOID:0060654
Synonyms: LCCS4
Parent terms: is a lethal congenital contracture syndrome
Evidence codes: IEA electronic annotation

Associated genes (1):
- mybpc1 (myosin binding protein C1): implicated via orthology, IEA based on MYBPC1 (Hsa)
